Organism: Homo sapiens
Source: Harmonizome dataset GeneRIF Biological Term Annotations
Set type: biological term
Association: gene-biological term associations from literature-supported statements describing functions of genes
Measurement: association by literature curation

Genes (31):
ADD2, AICDA, BCL2, CASR, CDSN, COL1A1, DCN, DSG3, DSP, EMD, ERCC6, ESR1, EXPH5, FERMT1, FLI1, FMR1, G6PD, IGF1, KCNN3, KRT5, MIR17, PKP1, PLAU, PTPRC, RTEL1,
TERF1, TGFB1, TGFBR2, TLX1, WNT1, ZNF469

Gene set: fragility
